GO term: sno(s)RNA-containing ribonucleoprotein complex
Species: Aspergillus nidulans FGSC A4
Database: Gene Ontology annotations
Description: A ribonucleoprotein complex that contains an RNA molecule of the snoRNA family and associated proteins. Many are involved in a step of processing of rRNA molecules: cleavage, 2'-O-methylation, or pseudouridylation, but other RNA types can be targets as well. The majority fall into one of two classes, box C/D type or box H/ACA type, which are conserved across eukaryotes and archaea. Other members include the telomerase RNA and the ribonuclease MRP RNA.
Identifier: GO:0005732
Parent terms: is a ribonucleoprotein complex
Child terms with annotated genes: ribonuclease MRP complex (7); box H/ACA RNP complex (7); box C/D RNP complex (6)
Aspect: cellular component
Evidence codes: IBA biological aspect of ancestor; IEA electronic annotation

Genes annotated directly (5):
- ANIA_00728 (RNA-binding snoRNP assembly protein NAF1): part of, IBA; IEA
- ANIA_00767 (putative small nuclear ribonucleoprotein (LSM7)): part of, IEA
- ANIA_04298 (rRNA-processing protein MPP10): part of, IEA
- ANIA_10719 (U4/U6-U5 snRNP complex subunit LSM6): part of, IBA; IEA
- LSM4: part of, IEA

Further genes annotated to more specific terms (19):
- ANIA_00189 (RNase P/RNase MRP complex subunit)
- ANIA_00695 (uncharacterized protein)
- ANIA_00745 (rRNA 2'-O-methyltransferase fibrillarin family protein)
- ANIA_00984 (pseudouridine synthase PUS7)
- ANIA_01319 (uncharacterized protein)
- ANIA_02252 (uncharacterized protein)
- ANIA_02437 (Rpp14/Pop5 family protein)
- ANIA_03038 (rRNA 2'-O-methyltransferase fibrillarin-like protein)
- ANIA_03652 (ribonuclease P protein subunit p40)
- ANIA_04456 (ribosomal RNA-processing protein RRP9)
- ANIA_04631 (ribonuclease P subunit p20 family protein)
- ANIA_06088 (uncharacterized protein)
- ANIA_06495 (uncharacterized protein)
- ANIA_08254 (snoRNP complex protein nop10)
- ANIA_08724 (WW domain binding protein 11)
- ANIA_10712 (H/ACA ribonucleoprotein complex subunit GAR1/NAF1)
- cbf5 (pseudouridine synthase swoC)
- nop58 (RNA-processing protein NOP58)
- sik1 (snoRNP complex protein NOP56)
